# pm1

Organism: Caenorhabditis elegans
Source: WormBase anatomy annotations

first layer pharyngeal muscle cell.

Genes expressed here (15):
- ceh-22 (Homeobox domain-containing protein;Homeobox protein ceh-22): WBPaper00002011; WBPaper00006411 | enriched, WBPaper00061340; WBPaper00065841
- ceh-34 (Homeobox protein ceh-34): WBPaper00037049 | enriched, WBPaper00061340
- des-2 (Acetylcholine receptor DES-2-like protein;Acetylcholine receptor subunit alpha-type des-2): WBPaper00003338
- gpa-16 (Guanine nucleotide-binding protein alpha-16 subunit): uncertain, WBPaper00061589
- hlh-29 (BHLH domain-containing protein): WBPaper00029063
- inx-10 (Innexin;Innexin-10): WBPaper00034741 | enriched, WBPaper00061340
- inx-20 (Innexin): WBPaper00034741 | enriched, WBPaper00061340
- inx-6 (Innexin-6): WBPaper00034741 | enriched, WBPaper00061340
- K05B2.2 (RAB6-interacting golgin;Ras-associating domain-containing protein): WBPaper00044287
- lev-11 (Levamisole resistant protein 11;Tropomyosin;Tropomyosin isoforms a/b/d/f;Tropomyosin isoforms c/e): WBPaper00004944
- myo-2 (Myosin-2): enriched, WBPaper00065841 | partial, WBPaper00002011
- ncs-1 (Neuronal calcium sensor 1): WBPaper00004666
- prdx-2 (Peroxiredoxin prdx-2): WBPaper00046411
- rga-3 (Rho-GAP domain-containing protein): WBPaper00005281
- ser-2 (G-protein coupled receptors family 1 profile domain-containing protein;Tyramine receptor Ser-2): WBPaper00006180

Genes expressed here: WBPaper00034741 (4):
- inx-1 (Innexin)
- inx-11 (Innexin;Innexin-11)
- inx-7 (Innexin;Innexin-7)
- inx-8 (Innexin-8)

Genes expressed here: enriched, WBPaper00061340 (252):
trpa-1 gpx-3 col-179 srh-27 cyn-17 nhr-130 rig-3 rcs-1 sel-7 fox-1 nhr-56 F53B3.3 mab-31 ttm-5 nhr-125 atn-1 Y55F3BR.2 plpr-1 F02C12.1 K10H10.12 gcy-15 spig-13 R05H5.7 ctg-2 srlf-27
nhr-194 M153.5 npr-1 F11D5.1 F13H10.6 htrl-1 nhr-136 itm-2 C05E11.7 cutl-11 nhr-18 srx-115 aat-1 nhr-203 elt-6 W04E12.9 hil-7 Y53F4B.20 R05D7.3 rhgf-2 aaim-1 nex-1 acr-19 R09E10.5 F49E10.2
cdc-25.4 M176.5 F55D12.5 gei-13 peb-1 ajm-1 pqn-73 gmeb-2 chs-2 hgap-2 sulp-3 ncx-2 apl-1 T24F1.7 F59D12.2 nhr-238 tre-5 sre-3 C08F1.8 F25H5.7 F54D12.1 str-173 nhr-62 Y18H1A.9 ZK470.6
T09B4.4 nhr-133 W05B10.4 fhod-1 shn-1 F09E10.6 B0353.1 F57B1.6 C15H9.9 T25F10.3 W01C9.1 cka-2 spp-7 nspg-1 T03F7.7 F52F10.2 cdh-5 nhr-15 F28F5.4 K10D3.4 nhr-206 phac-1 Y54H5A.2 F28H1.4 gldi-7
F07C6.4 F30H5.3 gna-2 nhr-35 Y66D12A.24 F31E3.12 elo-9 F26A10.2 W06F12.2 sox-2 F08C6.5 C14A11.2 F22F4.9 mrp-6 Y17G9A.4 nssp-8 K04G2.12 F14B4.1 cgt-1 lrx-1 vpat-1 chtb-1 C32B5.18 F56D2.3 dpf-2
crp-1 C34B2.11 pgp-5 F21F12.2 ZK1010.8 Y47D7A.3 C10G8.8 srlf-15 K10D11.7 cnp-2 T12E12.6 cip-2A rabr-1 lgx-1 Y37D8A.16 Y49A3A.4 nhr-21 W01C9.2 pdi-6 Y51H7C.8 D2005.6 F49E10.4 ZC443.4 str-125 F08G2.7
decr-1.2 W05H5.1 T06A4.1 C05C9.1 W03G11.4 C54G4.4 syx-2 lgc-27 F01F1.15 K02E10.6 dpy-31 gpn-1 F35H10.10 ZK742.4 ttr-54 exc-7 acd-5 dnj-27 tsp-13 W06F12.3 W01C8.5 T25F10.4 W05B2.2 T12G3.4 C32B5.7
dhs-16 dsl-7 F43G6.8 F54C8.6 pugs-6 pitr-6 mam-1 ZK899.2 eat-17 F28F5.6 egg-3 C05G5.5 C23H3.9 cky-1 lhfp-4 F26F12.4 phg-1 tag-96 ceh-2 F13C5.5 K03A11.6 F07C3.9 clec-258 H11E01.3 cutl-13
tag-272 T13C2.2 vab-9 sssh-1 spp-22 C15H11.11 eat-2 K01C8.2 gfi-2 R01E6.2 C06B8.7 pag-3 F11E6.8 enpl-1 zig-8 T25E4.1 clp-9 ZC443.2 ZK616.8 F54E2.2 F58D5.2 T23G5.3 svh-2 nhr-66 pqn-13
ceh-28 C08G9.2 fbxa-137 unc-6 cyld-1 ceh-45 C06E4.2 vacl-14 kpc-1 elf-1 gcy-21 hum-6 lron-1 glr-7 nhr-225 F52E4.5 nmgp-1 F14F3.4 trak-1 ZK813.6 nspg-5 R02F11.1 chts-1 M01H9.2 ptl-1
sup-37 tth-1

Genes expressed here: enriched, WBPaper00061340; WBPaper00065841 (43):
- ZK863.8 (UPAR/Ly6 domain-containing protein)
- F58E6.11 (uncharacterized protein)
- Y45F10D.2 (SEA domain-containing protein)
- C30G12.1 (uncharacterized protein)
- nhr-213 (Nuclear Hormone Receptor family;Nuclear hormone receptor family member nhr-213)
- tsp-16 (Tetraspanin)
- F16F9.1 (LITAF domain-containing protein)
- Y70C5C.1 (Insulin-degrading enzyme)
- B0218.5 (Protein kinase domain-containing protein)
- let-522 (uncharacterized protein)
- F26F2.8 (Protein quiver)
- ZK836.3 (uncharacterized protein)
- ZK622.4 (LIM zinc-binding domain-containing protein)
- C02G6.3 (CX domain-containing protein)
- npr-41 (G-protein coupled receptors family 1 profile domain-containing protein)
- tnc-2 (Troponin C)
- cest-12 (Carboxylesterase type B domain-containing protein)
- Y87G2A.19 (LITAF domain-containing protein)
- elo-6 (Long chain fatty acid elongase 6)
- ergi-1 (Endoplasmic reticulum-Golgi intermediate compartment protein 1)
- F53A9.9 (uncharacterized protein)
- eyg-1 (Homeobox domain-containing protein)
- C47E8.9 (uncharacterized protein)
- F26E4.7 (FAS1 domain-containing protein)
- idpp-11 (EB domain-containing protein)
- cdh-9 (Cadherin domain-containing protein)
- F57F5.3 (ABC transmembrane type-1 domain-containing protein)
- F56C9.8 (uncharacterized protein)
- pha-4 (Defective pharyngeal development protein 4)
- F41C3.8 (MARVEL domain-containing protein)
- nhr-117 (Nuclear Hormone Receptor family)
- kin-36 (Protein kinase domain-containing protein)
- W10C8.4 (GST C-terminal domain-containing protein;Glutathione S-transferase)
- W02F12.2 (Alkaline ceramidase)
- C50B8.6 (uncharacterized protein)
- F46C5.2 (uncharacterized protein)
- eya-1 (Protein phosphatase eya-1)
- Y50E8A.5 (Protein quiver)
- ZC334.7 (Glutaredoxin domain-containing protein)
- tat-2 (Phospholipid-transporting ATPase)
- sptl-2 (Serine palmitoyltransferase 2)
- C14B9.2 (putative protein disulfide-isomerase A4)
- ugt-57 (glucuronosyltransferase)

Genes expressed here: enriched, WBPaper00065841 (155):
abf-5, abf-6, ant-1.2, atln-2, axl-1, B0228.9, bcmo-2, bus-19, C01B10.3, C02B8.12, C04A2.15, C05A9.2, C06C3.7, C34E11.2, C37C3.12, C38C3.4, C44C10.9, C51E3.10, C51E3.9, C53B7.3, C54E4.4, cal-1, cdc-50.B, cex-2, cgt-3,
clec-89, clh-3, clik-2, clik-3, cpn-4, cyp-13A2, cyp-33C8, D1053.3, dex-1, dlc-5, dmd-8, F09B12.7, F09C6.3, F09F9.1, F10G8.8, F13D11.3, F13H10.5, F14H12.3, F23H12.3, F28B4.4, F32A5.4, F36F2.1, F40F9.10, F41H10.5, F43D2.6,
F47G9.4, F48F5.6, F49B2.6, F54D1.6, F54D5.15, F55A4.7, F55G1.1, F59B10.3, faah-1, fbxa-44, fipr-2, glb-33, gpa-1, gtr-1, hex-5, hpo-26, hsp-12.2, hsp-17, idpc-2, idpp-10, idpp-14, idpp-15, idpp-16, ifas-2, ikb-1,
inx-3, irld-8, K06A9.2, K07A12.8, lact-7, lat-2, lbp-5, lec-7, lgc-11, lido-17, lin-3, M03D4.4, M110.10, madf-5, myo-1, myo-5, myo-6, nas-25, nex-2, nhl-1, nhr-112, nhr-231, nhr-260, nhr-54, nhr-7,
npr-22, nspb-12, oig-3, osta-3, pgp-13, pgp-14, piit-1, pnc-1, pqn-35, pqn-74, pqn-89, pqn-94, R08F11.4, R09F10.8, R10D12.7, set-18, sms-5, spi-2, srh-77, srlf-12, srlf-19, srlf-3, srlf-35, srr-3, T03F1.11,
T20B5.2, T28B8.3, tni-4, tnt-4, ttc-36, ttr-21, ttr-27, ttr-28, uda-1, unc-120, unc-22, vamp-8, W02A2.9, W03F8.6, W03F9.4, W03G1.5, W06H8.2, W10C8.6, Y116A8B.4, Y41C4A.11, Y51H7BR.4, Y55D5A.4, Y73F4A.2, Y7A5A.11, Y7A5A.22,
Y9D1A.2, ZC116.1, ZC455.1, ZK792.4, ztf-2

Identifier: WBbt:0003744
Parent terms: is a pharyngeal muscle cell; is a syncytium; part of metacorpus
